CD300A (Homo sapiens): relations recorded in curated interaction databases

CD300A interacts with CD300C (IntAct) [PMID 20959446]; CD300E (IntAct) [PMID 20959446]; CD300LB (IntAct) [PMID 20959446, 29051512]; CD300LD (IntAct) [PMID 22291008]; CD300LF (IntAct) [PMID 20959446]; DVL3 (HPRD) [PMID 16189514]; KIF14 (BioGRID) [PMID 31586073]; KRT38 (IntAct/BioGRID) [PMID 25416956]; KRTAP10-3 (BioGRID) [PMID 25416956]; PTPN11 (IntAct) [PMID 11489943]; PTPN6 (IntAct) [PMID 11489943]; SEC22A (IntAct/BioGRID) [PMID 32296183]; TMEM199 (IntAct/BioGRID) [PMID 32296183]; TMEM218 (IntAct/BioGRID) [PMID 32296183]; TMEM60 (IntAct/BioGRID) [PMID 32296183].